synaptic vesicle cycle (GO:0099504)
Caenorhabditis elegans, WormEnrichr library GO Biological Process AutoRIF Predicted zscore

Set type: genes predicted for the term from their co-expression with genes already linked to it

Genes (200):
aat-5, abts-3, aex-3, amt-3, arrd-17, avr-14, bug-1, C03H5.6, C26D10.6, cab-1, cah-6, cal-4, camt-1, ccb-1, cdka-1, cest-19, cest-26, cfi-1, cha-1, ckr-2, cla-1, clh-2, clip-1, clp-4, cpna-5,
daf-37, daf-5, dgk-1, dgk-3, dgk-5, DH11.5, dkf-2, dlk-1, dmsr-1, dmsr-8, dop-2, dop-5, drn-1, dyn-1, eat-4, egl-10, egl-19, egl-2, egl-21, egl-36, egl-4, egl-8, F10E7.9, F19C6.3, F20D6.8,
F21D12.3, F28E10.1, F32B5.7, F54C9.7, F54G2.1, fbxa-152, flp-1, fmil-1, frm-3, frm-8, gar-1, gar-2, gbb-1, gbb-2, gcy-28, glb-25, glc-3, glr-5, glt-4, gnrr-4, gpa-7, gpcp-1, grk-2, H10E21.5, hda-4,
hif-1, ida-1, ilcr-1, inx-1, jip-1, jnk-1, jph-1, K05F1.6, kcc-2, kcnl-1, kin-1, kin-2, klp-4, klu-1, kvs-3, lec-3, lev-10, lfi-1, lgc-39, lgc-46, lgc-50, lgc-56, lim-9, lin-14, lron-14,
madd-4, marc-5, mca-3, mfsd-6, mgl-2, mgl-3, mig-39, mpz-1, nanp-1, nca-2, ncs-2, ncx-4, nep-11, nep-21, nep-26, nhr-1, nhr-6, nhr-88, npr-10, npr-3, nrsn-1, nrx-1, nssp-70, olrn-1, pck-1,
pde-1, pde-3, pde-4, pdfr-1, pghm-1, pitp-1, pkc-1, plc-1, pll-1, prhg-1, ptl-1, ptp-3, qui-1, rab-3, rbf-1, rgs-6, rhgf-1, rimb-1, rpy-1, sad-1, saeg-1, seb-3, shl-1, sipa-1, slo-1,
sng-1, snt-4, sol-1, sul-2, syd-1, T04C9.1, T12A7.2, T19D12.6, T28D6.5, tag-180, tax-6, tba-5, tbc-16, tbc-8, tom-1, tpa-1, trk-1, trp-2, twk-2, twk-39, tyra-3, ubc-17, unc-1, unc-10, unc-103,
unc-104, unc-11, unc-13, unc-14, unc-16, unc-17, unc-18, unc-2, unc-31, unc-36, unc-43, unc-53, unc-64, unc-7, unc-73, unc-77, unc-79, unc-80, unc-9, VM106R.1, W05H12.1, Y54G2A.26, ZC581.9, zfh-2, ZK265.7
